negative regulation of reactive oxygen species biosynthetic process
Homo sapiens, Gene Ontology annotations

Any process that stops, prevents or reduces the frequency, rate or extent of reactive oxygen species biosynthetic process.

Identifier: GO:1903427
Synonyms: down regulation of reactive oxygen species anabolism; down regulation of reactive oxygen species biosynthesis; down regulation of reactive oxygen species biosynthetic process; down regulation of reactive oxygen species formation; down regulation of reactive oxygen species synthesis; down-regulation of reactive oxygen species anabolism
Parent terms: is a negative regulation of biosynthetic process; is a regulation of reactive oxygen species biosynthetic process; is a negative regulation of reactive oxygen species metabolic process
Regulates: negatively regulates reactive oxygen species biosynthetic process
Child terms with annotated genes: negative regulation of hydrogen peroxide biosynthetic process (3)
Aspect: biological process
Evidence codes: IDA direct assay; IEA electronic annotation; IGI genetic interaction; IMP mutant phenotype; ISS sequence or structural similarity; NAS non-traceable author statement; TAS traceable author statement

Genes annotated directly (9):
- ABCB7 (ATP binding cassette subfamily B member 7): involved in, ISS
- INS (insulin): involved in, IGI with ComplexPortal:CPX-1134 (occurs in hippocampal neuron; part of neuron projection maintenance) PMID:19188609
- MIR181A2 (microRNA 181a-2): involved in, IDA (occurs in monocyte; part of negative regulation of inflammatory response) PMID:23516523
- MIR21 (microRNA 21): involved in, ISS (part of cellular response to hydrogen peroxide; occurs in cardiac muscle cell; occurs in neonate stage)
- MIR590 (microRNA 590): involved in, IDA (part of low-density lipoprotein particle mediated signaling) PMID:26648441
- PAGE4 (PAGE family member 4): involved in, IDA PMID:25374899
- PPARA (peroxisome proliferator activated receptor alpha): acts upstream of, IMP (occurs in hepatocyte) PMID:31574452
- SLC18A2 (solute carrier family 18 member A2): involved in, NAS PMID:24252804
- TRAP1 (TNF receptor associated protein 1): involved in, TAS PMID:18221368

Genes annotated directly: involved in, IEA (6):
- ADCY10 (adenylate cyclase 10)
- CA3 (carbonic anhydrase 3)
- CFLAR (CASP8 and FADD like apoptosis regulator)
- NDUFC2 (NADH:ubiquinone oxidoreductase subunit C2)
- PRKN (parkin RBR E3 ubiquitin protein ligase)
- RHOA (ras homolog family member A)

Genes annotated directly: involved in, ISS; IEA (5):
ABCD2, HIF1A, ABCD1, COXFA4L2, PARK7

Further genes annotated to more specific terms (3):
STAT3, MPV17L, FYN
